Organism: Homo sapiens
Source: ChEA3 tissue library, ovary
Content: genes co-expressed with the factor in samples of this tissue

Co-expressed genes (300):
CDK2AP2P2, ARHGAP42P2, AC098824.6, DPF3, PA2G4P2, RP11-549B18.3, SDHCP4, OR8K4P, LRRC37A14P, UBE2V2P3, AC098817.5, Z95114.7, RP11-43P8.2, SUPT20HL2, AC115617.2, HMGB3P2, VDAC2P1, OR13Z1P, PTGES3P1, RPL23AP3, RP5-1059H15.1, CTD-2207L17.1, OR7E41P, AC002519.6, AC018865.5,
UGT1A2P, HNRNPA3P10, AC007229.3, GOLGA6L10, SPATA17, LGALS9DP, RP11-340I6.5, AZGP1P2, TPM3P2, CCNG1P1, GUCY2GP, ADAM24P, RPL6P30, PTMAP5, ZNF511, RP11-472F14.4, FBXW11P1, RP11-548K12.2, AC007325.1, KY, AC017035.2, AC096664.2, RP11-1267H10.2, OR52L1, KRT18P8,
CHORDC2P, CTD-2651B20.4, RPLP1P13, HSPA8P4, NANOGP4, BCL2L10, FCHSD1, ZNF540, CH17-78J1.1, ZCCHC4, KRR1P1, KARS1P1, DDX28, DUX4L35, TTC36, SLC31A1P1, IL18RAP, RP11-576C12.1, HNRNPA1P66, RP11-119H12.1, GLDCP1, TLNRD1, ADAM20, CCT8P1, RPL21P5,
XXBAC-B476C20.11, SNX19P2, BP-21201H5.1, YRDCP2, KPRP, RAD23BP1, MBL1P, INSYN2B, MTCO3P40, NAT1, SMUG1P1, SNHG28, RP5-860F19.8, AL135787.1, CD300C, SPAG16, GBA3, STK24, HINT1, GKAP1, AC005795.1, WNT3, YRDCP1, RGN, PTGIR,
CYP4F27P, MCU, RP5-1099C19.2, WDSUB1, RP11-718B12.1, PPP1R27, HINT1P1, ZNF582, RP11-667M19.9, SMPDL3A, IGKV1-13, LIPT1, CT45A2, MTATP8P2, BARHL2, ZNF157, CIBAR1P2, IGKV1-8, RP11-39C10.1, GPR3, AC092881.1, RP11-206F17.2, MASP1, RP11-506H20.2, SLC38A11,
CENPBD1P, ANKRD55, DPEP2, TUBBP10, OR7G3, GCKR, AP000568.2, EIF4A1P7, RGS13, ELOVL2, RBBP4P1, LGALSL, COCH, RP11-51L5.7, CTD-2370N5.3, CKS1BP6, NIF3L1, AC006486.9, KCNK17, NEK1, PRDM13, RP11-813P10.2, DDX19B, RCN1P2, CCDC83,
GARIN2, RP5-1022E24.6, RP11-215A19.2, MDP1, AC069368.3, RSL24D1P1, FHL2, EIF4BP2, CLCN4, CHMP4BP1, GDPD4, AC006946.12, PNMA2, AF111168.1, CCDC91, RP11-401N16.2, RP4-756H11.5, STEAP1B, CLTRN, ZMAT2, SOWAHB, KCNJ5, TMPRSS9, PIGW, AMOTL2,
GABRA5, RPRML, DUXAP4, ALKBH8, SOX1, NKX2-1, HMGB1P26, TPT1P9, CEP85L, PDLIM1P4, DMRTA1, ELAVL3, IGSF23, ALKBH1, XXBAC-BPG116M5.17, TTC19, RP11-2H8.3, RAET1G, RP11-781E19.1, HSPA8P7, SHBG, LUC7L3, RP11-244E17.1, FSD1, HSPB2,
PZP, RP11-79P5.3, HMGB3P13, GNGT2, PRR13P5, C9orf40, CNOT6, COQ10A, PNPLA3, RNF145, CRHR2, UCHL1, PPAT, RP11-365O16.1, UBE2J1, MTHFD1, FABP5P7, PHF13, RP11-819M15.2, PLA2G10, RP11-495P10.10, HLA-DRB6, ANKRD20A10P, MYO7B, GYS2,
NETO2, AGGF1, GTF2H1, ACOT1, GSTM3P1, CSNK2A2, KLKB1, RP11-15H20.8, TAGLN2P1, LDHAP2, SYT9, GRK5, LA16C-349E11.1, IL36R, OXTR, CATSPERZ, GREM2, KRT8P24, CCN1, RP11-745O10.4, PTPN1, HSPE1P3, TCP11, MAEA, NPW,
OR2T8, PLGLB1, RPL36AP15, CTD-2054N24.1, KRT18P7, ZNF697, SYNCRIP, FDX1P1, PSPC1P2, APOM, XPNPEP3, ANKRD13A, WDR5, NLRP10, RP1-95L4.2, PITPNB, HOATZ, NCAPG2, STAG3, PRR11, DRD1, GLIPR1L1, CTPS1, TTL, RP11-181C21.4,
CTD-3162L10.5, ZG16, FOXD3, KHSRP, RP11-761N21.2, RHOBTB3, ZNF784, RASGEF1C, FAM174A, TMEM185B, DNAJC1, UBE2V1P1, RP11-798K23.5, SPMAP2L, RP11-616K22.1, BUB1, PPP2CB, NOP14, FAHD2B, AIPL1, CORO1C, HSP90AA1, RP11-288C17.1, CCL15-CCL14, NEFH

Transcription factor: POU4F1 (POU class 4 homeobox 1)
